Organism: Homo sapiens
Source: DSigDB
Evidence: kinase inhibitor profiling, Roche panel

Targets (2):
- NTRK3 (neurotrophic receptor tyrosine kinase 3): Ki 6.30957 nM
- FLT3 (fms related receptor tyrosine kinase 3): Ki 7.94328 nM

Compound: Kinome_2325
